Transcription factor: MYB56 (AT5G17800)
Species: Arabidopsis thaliana
Database: AGRIS AtRegNet

DAP-seq targets, PMID 27203113 (1198):
TET17, ORC5, AT1G22520, AT1G35190, TPPG, AT5G09795, AT5G04386, AT4G32530, AT2G22760, AT5G14890, AT4G04340, CRK31, AT1G53180, AT5G19060, PPX2, HIPL2, AT5G28673, ACL, AT4G17010, AT5G18610, AT1G19230, AT2G39630, AT5G42470, AT3G52440, AT2G02190,
CRR28, TTL, MYB85, AT2G27080, RUS1, AT1G20225, RSZ22, AT1G04430, BGLU35, NRT2.4, AT2G30550, TRM27, NRT1:2, FMO GS-OX3, AT4G33960, SCPL7, AT1G73602, AT1G66940, AT2G37750, LAC8, AT1G54215, AT5G35960, AT5G15740, AT2G07395, AT5G12280,
UMAMIT28, AT4G05460, EXPA6, RBL3, HB21, AT4G21500, AT1G75610, AT5G24320, BXL1, AT2G14878, AT1G79540, DFD, AT3G22970, AT2G45340, AT5G58750, AT5G25070, CRK3, AT1G23970, AT2G24930, MIR849, AT1G04680, MYB77, AT3G15830, LRB1, AT1G02470,
QWRF7, AT5G04170, AXR1, IGPD, OTP80, AT5G21535, CNGC13, AT3G48344, AT1G01270, AT2G27180, AT5G47920, AT3G22968, NdhN, CLS, AT5G40630, AT4G06595, AT1G11940, AT1G52110, TRM26, AT3G55710, AT4G11350, AT1G62333, AT5G41420, AT1G64405, EDS5,
AT4G05475, AT1G76670, AT2G43600, SGR9, AT1G02210, AT3G50230, AT5G28773, AT5G02550, AT1G21528, FRO3, OPT1, AT5G24610, GATA9, AT2G37950, AT4G19380, AT1G30820, AT4G33160, AT3G46720, ADT5, AGL102, AT3G11590, AT3G31422, AT4G21700, AT2G36680, HPT1,
AT1G77660, RAC3, RSH3, AT5G23870, FIS1B, AT3G15860, AT3G24490, AT3G32389, AT5G56075, AGP27, AT1G65710, AT1G48330, AT2G23270, AT3G44840, AT1G33370, AT3G28850, AT1G27660, MAPKKK20, AT1G75388, PDIL5-3, AT3G50400, AT4G12100, AT4G13790, AT1G36185, NPX1,
AT3G25700, LBD18, AT5G54880, AT3G29768, GLIP2, AT4G03260, AAC1, NRPB7, BSU1, AT5G56040, ADS1, AT3G55700, AT3G23930, HDA7, AT5G07170, UPB1, AT4G25835, AT3G27095, EMB3129, GSTU27, AT3G13820, AT2G13142, AT3G26610, RBOHD, AT5G25280,
AT4G29270, ARF11, AT3G04903, AT5G45280, CYP78A9, PDE329, AT5G43790, SRS5, AT3G42190, COPT3, MYB17, DMR6, LAP1, AT1G43765, GEA6, AT3G09000, AT3G33555, AT5G46500, AT2G39400, AT1G54200, AT1G56150, AT1G60670, AT4G09316, AT4G23520, AT1G68400,
AT1G61270, AT1G10090, APD1, ANAC087, AT3G28980, ROPGEF1, scpl36, BRC1, AT3G23320, AT3G55640, CYCD1;1, AT2G34190, AT5G39000, AT2G45161, AT2G01023, CPL5, WRKY75, AT5G28675, MIR838, AT3G28310, BGLU18, AT3G59310, AT3G48235, AT3G51230, AT5G09310,
AT5G28140, AT5G24830, MORF4, AT5G54100, AT1G35745, EDD1, AT1G53600, AT4G00305, AT4G16765, AT4G20730, AT3G24480, AT3G28990, AT3G33151, AT2G17110, DMP7, AT3G43870, AT5G41860, AT4G19980, KCS18, AT2G38100, AT2G14060, AT1G23710, AT3G21338, AGL12, AT2G33390,
CPK17, AT2G45840, AT3G07760, AT5G41740, TRM9, FKF1, AT1G22720, AT2G22080, AT1G49840, NAK, GATL10, AXR3, SOS2, NFU4, CPK31, AGL34, AT5G15060, GSTU12, AT5G24570, HB-2, TRP1, MIR393b, TFL2, AT1G54420, EXPB5,
AT4G23515, LAC16, AT1G78470, PUB45, RTFL8, ALDH11A3, MYB110, AT5G54062, AT1G76880, CYP721A1, AT2G41380, AT2G26380, AT3G32036, AT5G53740, AT3G49930, AT1G19650, AT3G45670, BGLU27, PDF1.2, AT1G67270, AT5G54560, AT3G45220, UGT72E1, AT1G07190, SLT1,
AT2G23171, AT1G26762, BASL, ENODL14, AT5G12880, AT1G22250, AT3G55646, NAD-ME1, RLP15, AT3G62710, UMAMIT7, TUB2, GA1, AT4G38080, AT1G01570, GSTT2, AT1G09730, ELP, AT1G79120, TBL7, AMY3, AT2G17020, AT4G05220, AT1G03610, AT3G16560,
AT1G57590, MEE25, AT5G38240, AT1G54355, PLAT3, AT2G30930, SYP125, AT2G23067, GXM3, AT4G16650, AT1G28400, AT5G46780, AT5G25410, AT1G31550, AT3G42714, NIC3, AT4G37895, AT5G22310, AT1G35820, AT5G64600, AT2G17525, AT2G19220, AT3G14430, AT1G14270, FLA17,
AT5G66005, PTR2, PAG1, AT1G33260, GlcNAc1pUT1, AT4G20115, AT2G05920, AT5G39200, GLX2-1, NIK1, ACS5, CTF18, AT1G68568, AT1G04480, AT4G02170, AT5G24040, AT4G20080, DAR5, CYP96A10, FMO GS-OX4, RPS28, PBG1, AT3G23160, AT3G18930, AT4G31480,
HIS1-3, AT5G37570, SHA, AT2G21430, AT2G18917, MYB70, AT1G33600, AT5G21110, AT4G31430, YUC4, CCD8, AT1G55290, ERCC1, AT2G38480, MAP1B, CAT2, AT1G65940, AT4G13580, AT2G15025, RLP2, GALS2, AT4G23730, AT2G39240, MP, PAP28,
AT4G13120, AT1G18060, AT3G28220, AT1G53640, AT1G34530, AT2G02023, BR6OX2, ERF104, CUL4, SRS4, AT1G80530, AT2G40960, AT5G47310, AT1G11340, AGL89, AT5G42310, AT5G35332, AT1G65130, CSY1, AT4G11211, AT1G22870, ABCC1, MUR1, ILL1, PP2-A7,
AT1G13350, MYB46, AT5G49215, BGLU19, AT5G51840, AT5G18360, AT4G14200, AT1G26790, GRF2, scpl31, TH7, AT5G53100, BNQ2, VHA-A1, AT3G02120, AT1G42650, AT1G80440, MYB6, AT4G13230, AT5G35430, AT2G08986, AT4G12432, AT1G49990, scpl10, AT1G34042,
AT5G35730, AT2G17787, LCR37, AT4G27250, AT1G51230, AT1G35614, AT3G06130, AT1G35830, AT3G12440, AT5G25750, AT1G73210, AT3G26511, AT1G28304, AT3G53390, UBP4, AT1G06148, AT5G05965, AT1G61260, AT4G10520, AT2G41870, AT5G56840, AT2G35345, EXPA10, PDV1, AT1G69030,
BRG2, AT2G06170, SRS3, ST2A, AT2G28710, ZAT, NRPA2, SCAR4, AT5G46874, AT1G52270, ACR3, MYB33, CSLC12, TTL3, WAVH1, AT5G48560, AT1G62050, AT5G51470, YUC2, AT4G14810, AT5G44910, AT2G33160, AT2G04190, AT3G61827, AT1G14430,
AT1G03720, AT2G27200, AT1G53400, GATL3, AT5G63630, AT1G28090, DIR6, HKL3, AT1G60070, AT3G26140, OBP1, AT2G19390, AT3G51350, AT3G12430, CYP71B8, AT1G02136, AT4G34950, XTH32, AT5G61345, EMB3135, AT3G51670, UMAMIT45, AT3G29785, UTR2, AT2G15340,
CRCK2, AT2G28090, AT3G45310, AKR4C10, AT1G05150, AtIPCS2, MEE11, AT4G10010, BIG, SNRK2.10, AT2G42900, AT3G11490, TRE1, ILR1, AT1G77885, TPR1, WPP2, WLIM2a, PIP1;5, IMPA-5, GLR1.3, AT5G26100, AT2G32360, EDA40, ABCG21,
JP630, CLV1, AT1G42450, BTI2, WNK1, AT2G39650, AT5G20790, RLP57, AT3G11060, UMAMIT21, AT3G33058, AT2G39865, AT4G23720, AT2G16668, AT5G27770, RBK2, ATCSLB05, AT5G28820, AT2G44925, AT1G31050, UGE5, AT1G04800, AT1G72010, STS, KT2/3,
EDL2, GRXS13, AT1G12665, ERF7, XRCC4, AT1G60480, AT2G20170, AT1G34360, AT1G48060, AGD6, ICK1, AT2G29610, AT2G24545, DJ1B, CNGC9, AT4G02310, RA-5, JAZ6, AT1G54120, TPPF, MIR161, LAC7, AT5G66650, AT1G69860, EXPA11,
SUVH1, ERF38, AT2G37990, AT2G01250, AT3G52500, HEMG2, AT3G45070, LPA66, AT2G10970, AT5G11600, EXPB3, AT5G46640, GAS41, AT2G06822, AT2G48090, AT2G11220, AT1G68526, ABI3, AT5G57210, AT1G14810, AT3G01513, AT5G48360, NOI, AT2G18196, AT1G67120,
AT1G74770, CYP86A8, AT2G40660, MSL9, SPL14, FIB, PCS1, AT1G36395, AT5G14650, AT3G29970, RBP1, AT4G35510, AT2G05812, AT2G35420, AT3G12460, AT4G39520, AT5G42330, UMAMIT8, RAV1, AT1G52190, WRKY47, AT5G39230, TBL2, MLO6, AT5G22050,
LRL2, CID3, CYP78A7, OCT2, emb1974, AT3G24230, AT5G12950, AT1G20800, AT5G41580, OZF1, AT1G26773, AT3G29690, AT1G44000, AT5G28310, AT3G22910, WPP3, AT1G62190, AT5G18940, AT1G09794, AT4G14780, AT1G18170, FLDH, AT2G14710, AT2G23060, LZF1,
RR3, AT2G24615, CYP710A3, HO2, VIM2, AT5G47510, SUB1, AT3G10190, AT3G43410, AT5G50910, ABCG31, AT2G17695, AT4G03480, AT5G60760, MIR390a, AT3G26950, MDP40, AT2G18490, CYCA1;2, LYK5, AT3G44960, AT2G17880, IAA33, AT1G26490, SCAMP2,
NRPD1A, AT1G22960, HB-8, AT5G39030, MIR2111a, ATSPO11-1, AT1G74630, TET14, LAC10, AT5G25400, AT5G45560, BBD1, ZF1, PG2, AT3G17230, AGL94, PCME, AT5G41460, AT4G23870, GH9C2, AT2G31820, AT1G33440, AT4G04880, AT3G47800, AT1G49640,
AT3G26750, AT3G13677, AT4G02010, AT5G65400, CIPK18, HSL2, SRF3, AT2G30430, AT5G42591, NPY5, ATSAC1B, IPT3, AT3G48980, ROPGEF6, BEH4, NDL2, AT4G37950, EXPA9, AT5G22670, AT1G59535, AT4G05230, AT3G51660, AT1G69526, AT2G12160, HLS1,
TBL34, AT5G53110, AT1G21010, PIN3, AT2G37220, scpl30, AT2G33890, AT5G63940, AT4G32800, AT1G72210, GER3, PAL1, AT2G30150, AGL46, AT3G15536, AT5G35995, AT3G32035, AT5G14840, AT3G11960, UGT72E3, AT2G18876, AT5G01380, PARG2, PROT2, CSY2,
AT1G73655, RR2, AT4G16475, RK1, AT1G02260, AT5G26610, AT1G27550, AT1G56690, AT3G45620, CNX3, CYP81K2, SHM1, AT1G22420, AZG1, AT5G50360, AT1G22550, VIP5, AT1G54860, AT3G61700, AT1G28390, AT5G42320, GL2, SLK2, AT5G41730, AT1G32280,
TI1, AT1G67390, AT1G24530, AT3G58060, AT2G22610, NSI, AT4G12450, AT5G61040, AT3G43110, SDH7, AT3G05610, AT1G34470, NAC080, ARF10, MIOX2, PSRP6, AT1G76910, AT1G77280, AT1G55200, SULTR3;2, AT5G08250, ATRX, GATL6, AT2G03560, AT2G05082,
PUP19, GAUT14, STP1, AT1G53935, AT5G24190, AT1G10588, AT1G42480, AT2G32430, AT4G04980, AT4G22592, AT3G05675, EIN2, CIPK23, EXPA16, SCN1, AT3G12130, MYB31, AT3G16330, AT5G05310, AT2G13295, AT5G16640, AT3G16750, AT3G27270, AT3G06870, ckl12,
UNE17, AT3G24840, AT3G07010, CNGC3, AT5G53140, CYP705A24, NAC3, AT5G07020, AT3G13880, ERF4, AT4G31250, AT3G44790, AT4G29950, PRS, AT5G46120, AT2G29770, AT1G52140, PMH1, AT5G01210, EMB1006, AT3G07400, AT5G28141, AT4G02850, AT5G47250, ERF5,
AT3G54100, EXT13, AT5G44150, AT5G27760, AT2G18840, WRKY24, AT1G53070, AT5G36903, AT5G48240, AT3G52870, UBP26, AT5G37160, AT5G15870, AT3G51370, YUC3, AT4G39970, AT3G20015, CYP71B26, AT4G08695, AT2G30505, MYB45, MYBL2, AT1G33330, AT1G69825, AT4G23820,
AT1G61255, AT1G35545, LCR82, AT1G48100, MIR869, AT2G12500, SOM, AT4G17100, TTN5, AT3G49030, AT3G59740, AT1G33110, AT4G36960, ESE3, AT4G10955, AHL18, AT5G07685, AT1G60783, AT5G36297, PMR6, AT3G44610, AT5G56370, AT5G50111, HXK1, AT1G62370,
AT3G44700, AT1G72175, NRPB9B, AT5G66430, AT3G23450, AT1G67855, A/N-InvD, AT5G15180, ECHIA, AT5G27690, AT1G10380, RALFL12, AT5G05598, PUP15, ZPR1, MYB39, CID9, AT2G22155, AT3G22136, AT4G08460, DEAR3, AT1G14260, HB-3, SK21, AT4G34780,
AT3G49960, PIP5K2, SSL3, SBT4.13, AT4G14280, AT5G37480, UMAMIT25, DPBF2, AT3G26486, AT5G63820, AT1G78476, AT2G04800, AT2G18310, AT5G26600, AT4G15430, HA3, AT1G66090, UGE3, KNAT1, BIN2, AT3G46250, WAVH2, RLP19, XTH31, AT2G39980,
AT5G27603, AT1G78930, AT4G16748, AT2G22802, AT1G60750, AT3G13180, AT2G44230, AT1G05660, AT5G41120, FRS7, PEPR1, AT2G12408, NCED4, AT2G46600, PP2-A4, TCP1, AT5G67550, AT1G27100, AT5G45500, RAV2, AT5G01670, TMM, GH9B6, AT5G66607, AT4G19250,
AT3G07250, NIP4;1, AT4G28020, AT2G23230, AT4G19190, AT3G10020, ATPMEPCRD, AT3G16970, AT3G01961, AT3G46320, MBD7, GATA7, AT5G19120, AT2G11600, AT2G03955, AT5G47160, AT1G28135, AT1G62421, U1.5, AGP23, AT3G60150, ATMDAR2, AT5G59760, AT5G33175, AST91,
THY-1, AT3G27180, AT2G43310, PG1, AT1G66810, AT4G10370, SPL5, AT2G44530, AT3G57890, SNC1, AT4G13220, AT4G24973, SULTR3;1, ROH1, AT3G62040, AT5G38710, KMS1, bZIP44, AT3G61820, AT1G78450, AT5G07730, BGLU10, ATCS, AT5G37280, AT1G21480,
TAA1, RABA6a, AT5G66260, NRT2.6, AT4G13370, AT5G31804, AT1G15850, AT4G24370, AT3G61160, AT5G09760, AT5G43822, AT5G11750, AT5G13520, CRK10, AT4G18670, EXO70H1, eIFiso4G1, AT3G07150, AT2G35290, DIN10, AT2G17990, NTL8, KUP6, AT4G15740, AGL90,
AT5G22170, AT3G44450, AT4G15720, AT3G01230, AT5G64640, AT3G08030, LAF3, AT1G33680, APY1, RKD1, AT1G32730, AT1G67105, AT1G69990, AT1G33870, ORG4, MRH1, AT2G01275, AT2G12462, AT5G41890, AT1G19900, AT1G25570, LSH1, ABCB24, AT4G02410, AT5G56747,
SPL12, KAPP, CBP60G, MIR390b, ARF19, AT1G12244, AT2G10256, AT5G65685, AT2G14910, ENT7, AT2G14760, AT2G28040, AT1G70185, GUN1, MIOX1, MYB3, ROP1, ASA1, AT1G12320, SDG4, AT4G36370, AT2G14846, AT5G64541, AT4G26675, AT2G28870,
AT1G35270, TPS11, NRPB8A, AT4G31260, RPL21C, AT2G40720, AT5G46940, AT5G27480, LSH2, CYC3B, AT2G46375, AT3G59870, XRN4, OPT6, AT5G12050, AMP1, AT2G02835, AT5G23700, APC1, AT4G23500, AT4G00300, AT1G22890, AT3G49900, PIN6, AT5G63130,
ATPMEPCRB, AT3G46600, AT2G16990, EMB2369, AT3G12775, MRH6, WOX8, AT2G13130, ACC2, AT1G68500, SLOMO, DER1, TRM34, AT2G14980, AT1G69818, BETA-OHASE 1, ERF-1, DAN1, AT2G18720, GPAT8, AT4G23330, AT5G24370, FRB1, AT5G13475, TAP38,
AT3G17050, AT5G28200, AHP5, ATH13, AT5G27880, AT2G47550, MYB113, AT4G34380, CYP71A12, AT2G01540, MYB55, AT5G45640, AT1G32650, CYP38, AT5G55180, WRKY2, AT5G04690, AT1G76240, TMO6, GATA16, AT1G80400, MAPKKK14, AT2G04930
